Organism: Mus musculus
Source: Mouse Genome Informatics, Mammalian Phenotype annotations of single-gene genotypes

Genes whose perturbation gives this phenotype (12):
- Adgrv1 (adhesion G protein-coupled receptor V1): Adgrv1<m1>/Adgrv1<m1> PMID:29961073
- Cdh23 (cadherin related 23 (otocadherin)): Cdh23<ahl>/Cdh23<ahl> PMID:14759567
- Cys1 (cystin 1): Cys1<cpk>/Cys1<+> PMID:1952600
- Fgf3 (fibroblast growth factor 3): Fgf3<tm1Mrc>/Fgf3<tm1Mrc> PMID:8223243
- Gabrb3 (GABRB3, gamma-aminobutyric acid type A receptor subunit beta 3): Gabrb3<tm1Geh>/Gabrb3<tm1Geh> PMID:12117532
- Hr (Hr, lysine demethylase and nuclear receptor corepressor): Hr<rh>/Hr<rh> PMID:10536052
- mix: mix/mix<+> PMID:11718241
- Mpv17 (MpV17 mitochondrial inner membrane protein): Mpv17/Mpv17
- Myo15a (myosin XVA): Myo15a<sh2-3J>/Myo15a<sh2-3J>
- Ntf3 (neurotrophin 3): Ntf3<tm1Lfr>/Ntf3<tm1Lfr> PMID:8208292
- Pcdh15 (protocadherin 15): Pcdh15<av-6J>/Pcdh15<av-6J> PMID:16887306
- Pou4f1 (POU domain, class 4, transcription factor 1): Pou4f1<tm1Nat>/Pou4f1<tm1Nat> PMID:11493560; Pou4f1<tm1Rsd>/Pou4f1<tm1Rsd> PMID:8955272

Phenotype: cochlear ganglion hypoplasia
decrease in the number of normal cells in normal arrangement in the cochlear ganglion, typically resulting in decreased size
Identifier: MP:0003637
Synonyms: hypoplastic cochlear ganglion; reduced number of spiral ganglion cells; spiral ganglion hypoplasia
Parent terms: is a small cochlear ganglion
